Gene set: Protein Maturation (GO:0051604)
Species: Homo sapiens
Database: Enrichr library GO Biological Process 2026
Set type: genes annotated to a Gene Ontology biological process
Resource: http://www.geneontology.org/

Genes (221):
AANAT, AASDHPPT, ACOT2, ACTMAP, ADAM10, ADAM17, ADAM19, ADAM9, ADAMTS13, ADAMTS3, AEBP1, AFG3L2, AIP, APH1A, APH1B, ASPRV1, ATG4A, ATG4B, ATG4C, ATG4D, AZU1, BACE1, BACE2, BMP1, BOLA3,
BTRC, C1S, C2, CALR, CASP1, CASP10, CASP2, CASP3, CASP4, CASP5, CASP7, CASP8, CASP9, CCS, CDC37, CFB, CFD, CFI, CHCHD4, CIAO1, CIAO2A, CIAO2B, CISD1, CISD3, CLN3,
CLN5, CMA1, COX19, CPD, CPE, CPM, CPN1, CPZ, CTSG, CTSS, DDI2, DHPS, DNAJB11, DOHH, DUOXA2, ECE1, ECE2, ECEL1, EEF1AKMT4-ECE2, F12, F3, F7, FKBP1A, FKBP1B, FNTA,
FTMT, FURIN, FXN, GALNT2, GDPD2, GLRX5, GPAA1, GZMA, GZMB, GZMH, GZMK, GZMM, HHAT, HM13, HPN, HSP90AA1, HSPD1, IBA57, IKBKB, IMMP1L, IMMP2L, ISCA1, ISCA2, KEL, KLK10,
KLK11, KLK12, KLK13, KLK14, KLK15, KLK4, KLK5, KLK6, KLK7, KLK8, KLK9, LGMN, LIPT1, LIPT2, LMF1, LMF2, LONP2, LTO1, MASP1, MASP2, MBTPS1, MBTPS2, MECOM, METAP1, METAP2,
MIPEP, MME, MMEL1, MMP14, MMP16, MMS19, NAA10, NAA11, NAA15, NAA16, NAA20, NAA50, NAA60, NCSTN, NDUFAB1, NFU1, NLRP3, NNAT, OGT, PAM, PARL, PCSK4, PCSK5, PCSK6, PCSK7,
PGAP1, PGAP3, PHEX, PIGK, PIGS, PIGT, PIGU, PMPCA, PMPCB, PRDM16, PRPH2, PRSS22, PRSS27, PRSS37, PRSS41, PRSS50, PRSS51, PRSS55, PRSS57, PRSS58, PRSS8, PSEN1, PSEN2, PSENEN, PTCH1,
RAP1GDS1, RBX1, RNF123, SDE2, SEC11A, SEC11C, SHH, SPCS1, SPCS2, SPCS3, SRGN, ST14, TASP1, TESC, TLL1, TLL2, TMEM260, TMPRSS11A, TMPRSS11B, TMPRSS11D, TMPRSS11E, TMPRSS11F, TMPRSS12, TMPRSS13, TMPRSS15,
TMPRSS3, TMPRSS4, TMPRSS5, TMPRSS6, TMPRSS7, TSPAN14, TSPAN15, TSPAN33, TSPAN5, TYSND1, UBAC1, UFSP1, XPNPEP3, YAE1, ZDHHC20, ZMPSTE24, ZNG1A, ZNG1B, ZNG1C, ZNG1E, ZNG1F
